Organism: Candida parapsilosis CDC317
Source: Gene Ontology annotations
Aspect: cellular component
Evidence codes: IEA electronic annotation

Genes annotated directly (1):
- HRT1 (SCF ubiquitin ligase complex subunit): part of, IEA

GO term: CLRC complex
An cullin-dependent E3 ubiquitin ligase/histone H3-K9 methyltransferase complex essential for heterochromatin assembly by RNAi.
Identifier: GO:0043494
Synonyms: Clr4-Rik1-Cul4 complex; CLRC ubiquitin ligase complex; Rik1 E3 ubiquitin ligase complex; Rik1-E3 ubiquitin ligase complex
Parent terms: is a nuclear ubiquitin ligase complex; is a histone methyltransferase complex; is a Cul4-RING E3 ubiquitin ligase complex
